Disease: congenital disorder of glycosylation, type Ii
Species: Homo sapiens
Database: GenCC gene-disease validity submissions
Identifier: MONDO:0011933

Genes (1):
- ALG2 (ALG2 alpha-1,3/1,6-mannosyltransferase): moderate (autosomal recessive, Ambry Genetics); strong (autosomal recessive, ClinGen) PMID:12684507 PMID:23404334; limited (unknown, Labcorp Genetics (formerly Invitae)) PMID:12684507 PMID:23404334; supportive (autosomal recessive, Orphanet) PMID:20301507; 2 more
